# abnormal notochord

Organism: Xenopus laevis
Source: Xenbase phenotype annotations

Abnormality of notochord.

Genes whose perturbation gives this phenotype (2):
- hhex.S (hematopoietically expressed homeobox S homeolog): mRNA injection PMID:10804173
- hhex.L (hematopoietically expressed homeobox L homeolog): mRNA injection PMID:10804173

Identifier: XPO:0100422
Synonyms: abnormality of notochord
